GO term: signaling adaptor activity
Organism: Mus musculus
Source: Gene Ontology annotations
Aspect: molecular function
Evidence codes: IBA biological aspect of ancestor; IDA direct assay; IEA electronic annotation; IGI genetic interaction; IMP mutant phenotype; IPI physical interaction; ISO sequence orthology; ISS sequence or structural similarity; NAS non-traceable author statement
The binding activity of a molecule that brings together two or more molecules in a signaling pathway, permitting those molecules to function in a coordinated way. Adaptor molecules themselves do not have catalytic activity.
Identifier: GO:0035591
Synonyms: signaling protein recruiting activity; signalling adaptor activity
Parent terms: is a protein-macromolecule adaptor activity
Child terms with annotated genes: MAP kinase scaffold activity (13); JAK pathway signal transduction adaptor activity (1); signaling receptor complex adaptor activity (45)

Genes annotated directly (34):
- Abi1 (abl interactor 1): enables, IDA PMID:12672821; IBA; IEA; ISO
- Abi2 (abl interactor 2): enables, IBA; ISO
- Aim2 (absent in melanoma 2): enables, IDA (has input Pycard) PMID:26197926; ISS; IEA; ISO; 2 more
- Axin1 (axin 1): enables, IDA (part of negative regulation of canonical Wnt signaling pathway; occurs in beta-catenin destruction complex) PMID:11955436; IDA (has input UniProtKB:P49841; part of canonical Wnt signaling pathway) PMID:19107203
- Bcl10 (B cell leukemia/lymphoma 10): enables, IDA (part of response to lipopolysaccharide; has input Rac1) PMID:35263589; ISO (part of non-canonical NF-kappaB signal transduction) PMID:10187770
- Bin1 (bridging integrator 1): enables, IDA (part of response to lipopolysaccharide) PMID:35263589
- Crk: enables, IDA PMID:11870224; IDA (part of positive regulation of Rac protein signal transduction) PMID:21041412; IBA; IEA; 1 more
- Crkl: enables, IGI with Crk (part of positive regulation of Rac protein signal transduction) PMID:21041412; IBA
- Dab1 (disabled 1): enables, IDA PMID:9009273
- Dok7 (docking protein 7): enables, IDA (part of positive regulation of Rac protein signal transduction; occurs in postsynaptic membrane; has input Musk; directly positively regulates protein tyrosine kinase activity) PMID:16794080; IDA (part of positive regulation of Rac protein signal transduction; directly positively regulates signaling adaptor activity) PMID:21041412
- Fadd (Fas associated via death domain): enables, IDA (part of positive regulation of execution phase of apoptosis) PMID:8565075
- Gab1 (growth factor receptor bound protein 2-associated protein 1): enables, IDA (has input Ptpn11) PMID:15273746; IMP (part of epidermal growth factor receptor signaling pathway; occurs in cell cortex; has input Ptpn11) PMID:17881575; IBA
- Gpr161 (G protein-coupled receptor 161): enables, IDA (has input Prkar1b; part of negative regulation of smoothened signaling pathway) PMID:27357676; IDA (has input Prkar1a; part of negative regulation of smoothened signaling pathway) PMID:27357676; IEA; ISO
- Ikbkg (inhibitor of kappaB kinase gamma): enables, IDA (part of canonical NF-kappaB signal transduction; directly positively regulates IkappaB kinase activity) PMID:9657155; IEA; ISO
- Irak1bp1 (interleukin-1 receptor-associated kinase 1 binding protein 1): enables, IPI with Irak1 (part of positive regulation of canonical NF-kappaB signal transduction; has input Ikbkb; has input Irak1) PMID:11096118
- Khdrbs1 (KH domain containing, RNA binding, signal transduction associated 1): enables, IDA PMID:7799925; IEA; ISO
- Mavs: enables, IMP (occurs in fibroblast) PMID:20451243; IDA (has input Nlrp3; part of protein localization to mitochondrion; part of positive regulation of NLRP3 inflammasome complex assembly) PMID:23582325; IEA; ISO
- Mroh2b (maestro heat-like repeat family member 2B): enables, IPI with Prkaca, UniProtKB:Q01755 (has input UniProtKB:Q01755; has input Prkaca) PMID:27105888
- Myd88 (myeloid differentiation primary response gene 88): enables, IDA PMID:16236719; IDA PMID:21441935; IEA; ISO; 1 more
- Nlrp3 (NLR family, pyrin domain containing 3): enables, IDA (part of NLRP3 inflammasome complex assembly; occurs in membrane; has input Pycard) PMID:26173909; IDA PMID:34861190; IEA; ISO
- Nsmaf (neutral sphingomyelinase (N-SMase) activation associated factor): enables, ISO (part of tumor necrosis factor-mediated signaling pathway; has input Tnfrsf1a) PMID:8808629
- Rack1 (receptor for activated C kinase 1): enables, IEA; ISO; ISO (part of tumor necrosis factor-mediated signaling pathway; occurs in plasma membrane; directly positively regulates enzyme activator activity) PMID:12391233
- Ripk1 (receptor (TNFRSF)-interacting serine-threonine kinase 1): enables, IDA PMID:18641653
- Ripk2 (receptor (TNFRSF)-interacting serine-threonine kinase 2): enables, ISS; IEA; ISO
- Sh2b2: enables, IDA PMID:10872802; IEA; ISO
- Sh2d1b1 (SH2 domain containing 1B1): enables, NAS PMID:21149608
- Sla2 (Src-like-adaptor 2): enables, ISS; IBA; IEA; ISO
- Stap1: enables, IEA; IBA; ISO
- Sting1 (stimulator of interferon response cGAMP interactor 1): enables, ISS; IEA; ISO
- Tax1bp1 (Tax1 (human T cell leukemia virus type I) binding protein 1): enables, IDA (part of negative regulation of canonical NF-kappaB signal transduction) PMID:18239685; IEA; ISO
- Ticam1: enables, IDA PMID:21441935; IDA PMID:25736436; IBA; ISO PMID:12471095
- Tirap: enables, IMP (part of toll-like receptor 4 signaling pathway; part of positive regulation of canonical NF-kappaB signal transduction) PMID:11526399; ISO; ISO (part of toll-like receptor 4 signaling pathway; part of positive regulation of canonical NF-kappaB signal transduction) PMID:11544529
- Tradd (TNFRSF1A-associated via death domain): enables, IDA PMID:8565075; IEA; ISO (part of positive regulation of execution phase of apoptosis) PMID:8565075
- Traf2 (TNF receptor-associated factor 2): enables, IDA (part of tumor necrosis factor-mediated signaling pathway; part of positive regulation of canonical NF-kappaB signal transduction; has input Tnfrsf1b; has input Birc2) PMID:8710854; IBA; ISO (part of positive regulation of canonical NF-kappaB signal transduction) PMID:8565075

Genes annotated directly: enables, IBA (20):
- Traf6 (TNF receptor-associated factor 6)
- Socs6
- Dok3 (docking protein 3)
- Traf1 (TNF receptor-associated factor 1)
- Dok4 (docking protein 4)
- Nck2
- Card11 (caspase recruitment domain family, member 11)
- Card10 (caspase recruitment domain family, member 10)
- Traf4 (TNF receptor associated factor 4)
- Wdr59 (WD repeat domain 59)
- Ticam2
- Dok6 (docking protein 6)
- Abi3 (ABI family member 3)
- Gab3 (growth factor receptor bound protein 2-associated protein 3)
- Card14 (caspase recruitment domain family, member 14)
- Traf5 (TNF receptor-associated factor 5)
- Traf3 (TNF receptor-associated factor 3)
- Socs7
- Dok5 (docking protein 5)
- Dok1 (docking protein 1)

Genes annotated directly: enables, ISO (15):
- Arf6 (ARF GTPase 6)
- Bex1 (brain expressed X-linked 1)
- Bex2 (brain expressed X-linked 2)
- Cdc42se2 (CDC42 small effector 2)
- Ddx3x (DEAD box helicase 3, X-linked)
- Fcrl1 (Fc receptor-like 1)
- Fmr1 (fragile X messenger ribonucleoprotein 1)
- Irak1 (interleukin-1 receptor-associated kinase 1)
- Irs1 (insulin receptor substrate 1)
- Lamp2 (lysosomal-associated membrane protein 2)
- Nlrp1a (NLR family, pyrin domain containing 1A)
- Nlrp1b (NLR family, pyrin domain containing 1B)
- Nos1ap
- Stat3 (signal transducer and activator of transcription 3)
- Zdhhc11 (zinc finger, DHHC domain containing 11)

Genes annotated directly: enables, IEA; ISO (15):
Bank1 Cab39 Caprin1 Dab2ip Hcls1 Irak2 Irs2 Lat Ldlrap1 Nf2 Nlrp6 Sqstm1 Wwc1 Wwc2 Ywhae

Genes annotated directly: enables, IBA; IEA; ISO (5):
- Scrib (scribbled planar cell polarity)
- Hax1 (HCLS1 associated X-1)
- Card9 (caspase recruitment domain family, member 9)
- Nck1
- Blnk (B cell linker)

Genes annotated directly: enables, IEA (4):
Stap2 Sh2b3 Sh2b1 Sarm1

Further genes annotated to more specific terms (46):
- Akap12 (A kinase anchor protein 12)
- Akap13 (A kinase anchor protein 13)
- Cd19 (CD19 antigen)
- Cdh5 (cadherin 5)
- Dok2 (docking protein 2)
- Dusp19 (dual specificity phosphatase 19)
- Frs2 (fibroblast growth factor receptor substrate 2)
- Frs3 (fibroblast growth factor receptor substrate 3)
- Gab2 (growth factor receptor bound protein 2-associated protein 2)
- Git1 (GIT ArfGAP 1)
- Gnb1 (guanine nucleotide binding protein (G protein), beta 1)
- Gnb2 (guanine nucleotide binding protein (G protein), beta 2)
- Gnb3 (guanine nucleotide binding protein (G protein), beta 3)
- Gnb4 (guanine nucleotide binding protein (G protein), beta 4)
- Gnb5 (guanine nucleotide binding protein (G protein), beta 5)
- Gngt1 (guanine nucleotide binding protein (G protein), gamma transducing activity polypeptide 1)
- Grb10 (growth factor receptor bound protein 10)
- Grb2 (growth factor receptor bound protein 2)
- Grip1 (glutamate receptor interacting protein 1)
- Homer2 (homer scaffolding protein 2)
- Ifnar1 (interferon (alpha and beta) receptor 1)
- Iqgap1 (IQ motif containing GTPase activating protein 1)
- Irs4 (insulin receptor substrate 4)
- Ksr1 (kinase suppressor of ras 1)
- Ksr2 (kinase suppressor of ras 2)
- Lrrk2 (leucine-rich repeat kinase 2)
- Magi2 (membrane associated guanylate kinase, WW and PDZ domain containing 2)
- Map2k1 (mitogen-activated protein kinase kinase 1)
- Map2k2 (mitogen-activated protein kinase kinase 2)
- Mapk8ip1 (mitogen-activated protein kinase 8 interacting protein 1)
- Mapk8ip2 (mitogen-activated protein kinase 8 interacting protein 2)
- Mapk8ip3 (mitogen-activated protein kinase 8 interacting protein 3)
- Nup62 (nucleoporin 62)
- Pick1 (protein interacting with C kinase 1)
- Ptpn11 (protein tyrosine phosphatase, non-receptor type 11)
- Pxn (paxillin)
- Rgs14
- Sh2d3c (SH2 domain containing 3C)
- Sh3rf1 (SH3 domain containing ring finger 1)
- Shank1 (SH3 and multiple ankyrin repeat domains 1)
- Shank3 (SH3 and multiple ankyrin repeat domains 3)
- Shb (src homology 2 domain-containing transforming protein B)
- Shc1 (src homology 2 domain-containing transforming protein C1)
- Sorbs1 (sorbin and SH3 domain containing 1)
- Spag9 (sperm associated antigen 9)
- Spata2 (spermatogenesis associated 2)
